# TG(18:3(9Z,12Z,15Z)/o-18:0/22:5(7Z,10Z,13Z,16Z,19Z))

Organism: Homo sapiens
Source: Harmonizome dataset HMDB Metabolites of Enzymes
Set type: metabolite
Association: protein-metabolite associations by manual literature curation
Measurement: association by literature curation

Genes (34):
- CD36 (CD36 molecule (CD36 blood group))
- SLC27A1 (solute carrier family 27 member 1)
- MGLL (monoglyceride lipase)
- DGAT2 (diacylglycerol O-acyltransferase 2)
- PNPLA4 (patatin like domain 4, phospholipase and triacylglycerol lipase)
- MOGAT1 (monoacylglycerol O-acyltransferase 1)
- MOGAT3 (monoacylglycerol O-acyltransferase 3)
- CEL (carboxyl ester lipase)
- PNLIPRP1 (pancreatic lipase related protein 1)
- CETP (cholesteryl ester transfer protein)
- DGAT1 (diacylglycerol O-acyltransferase 1)
- LIPF (lipase F, gastric type)
- APOA5 (apolipoprotein A5)
- APOE (apolipoprotein E)
- APOA4 (apolipoprotein A4)
- PNPLA3 (patatin like domain 3, 1-acylglycerol-3-phosphate O-acyltransferase)
- LIPA (lipase A, lysosomal acid type)
- CPT2 (carnitine palmitoyltransferase 2)
- MOGAT2 (monoacylglycerol O-acyltransferase 2)
- CPT1B (carnitine palmitoyltransferase 1B)
- P4HB (prolyl 4-hydroxylase subunit beta)
- APOB (apolipoprotein B)
- LPL (lipoprotein lipase)
- CES1 (carboxylesterase 1)
- CPT1A (carnitine palmitoyltransferase 1A)
- PLB1 (phospholipase B1)
- LIPC (lipase C, hepatic type)
- MTTP (microsomal triglyceride transfer protein)
- PNLIP (pancreatic lipase)
- LIPG (lipase G, endothelial type)
- PNLIPRP2 (pancreatic lipase related protein 2 (gene/pseudogene))
- LIPE (lipase E, hormone sensitive type)
- APOC3 (apolipoprotein C3)
- APOA1 (apolipoprotein A1)

Link: http://www.hmdb.ca/metabolites/HMDB55355
